primary ciliary dyskinesia 53
Homo sapiens, Rat Genome Database disease ontology annotations

A primary ciliary dyskinesia characterized by randomization of the left-right body asymmetry and respiratory symptoms that has material basis in homozygous mutation in the CLXN gene on chromosome 8q11.

Identifier: DOID:0070766
Synonyms: CILD53
Parent terms: is a autosomal recessive disease; is a primary ciliary dyskinesia
Evidence codes: IAGP association of genotype and phenotype

Genes annotated directly (1):
- CLXN (calaxin): IAGP from ClinVar; IAGP from OMIM; IAGP from ClinVar PMID:25741868
